Organism: Mus musculus
Source: miEAA, miRWalk GO mature

microRNAs (1):
mmu-miR-665-3p

microRNA set: GO0015722 canalicular bile acid transport
